# abnormality of thyroid physiology

Organism: Homo sapiens
Source: Harmonizome dataset GWASdb SNP-Phenotype Associations
Set type: phenotype
Association: gene-phenotype associations by manual GWAS curation
Measurement: genetic association by data aggregation from genome-wide association and other genetic association studies

An abnormal functionality of the thyroid gland. (Human Phenotype Ontology, HP_0002926)

Genes (120):
- C1QTNF6 (C1q and TNF related 6)
- TSHR (thyroid stimulating hormone receptor)
- TSBP1 (testis expressed basic protein 1)
- SLAMF6 (SLAM family member 6)
- HLA-J (major histocompatibility complex, class I, J (pseudogene))
- TCF19 (transcription factor 19)
- CCHCR1 (coiled-coil alpha-helical rod protein 1)
- MUC22 (mucin 22)
- ABCF1 (ATP binding cassette subfamily F member 1)
- FCRL3 (Fc receptor like 3)
- SH2B3 (SH2B adaptor protein 3)
- ITPR3 (inositol 1,4,5-trisphosphate receptor type 3)
- ATXN2 (ataxin 2)
- CEP43 (centrosomal protein 43)
- TAP2 (transporter 2, ATP binding cassette subfamily B member)
- MOG (myelin oligodendrocyte glycoprotein)
- NAA25 (N-alpha-acetyltransferase 25, NatB auxiliary subunit)
- CEP128 (centrosomal protein 128)
- HECTD4 (HECT domain E3 ubiquitin protein ligase 4)
- VAV3 (vav guanine nucleotide exchange factor 3)
- DDX39B (DExD-box helicase 39B)
- PTPN11 (protein tyrosine phosphatase non-receptor type 11)
- CNTNAP2 (contactin associated protein 2)
- TG (thyroglobulin)
- FCRL1 (Fc receptor like 1)
- RAC2 (Rac family small GTPase 2)
- TNF (tumor necrosis factor)
- NELFE (negative elongation factor complex member E)
- SLA (Src like adaptor)
- RNASET2 (ribonuclease T2)
- SHQ1 (SHQ1, H/ACA ribonucleoprotein assembly factor)
- CD5L (CD5 molecule like)
- HLA-B (major histocompatibility complex, class I, B)
- PDE8B (phosphodiesterase 8B)
- HLA-DQA1 (major histocompatibility complex, class II, DQ alpha 1)
- BACH2 (BACH transcriptional regulator 2)
- HLA-DQB1 (major histocompatibility complex, class II, DQ beta 1)
- C6orf15 (chromosome 6 open reading frame 15)
- ABO (ABO, alpha 1-3-N-acetylgalactosaminyltransferase and alpha 1-3-galactosyltransferase)
- INSR (insulin receptor)
- FCRL2 (Fc receptor like 2)
- CFB (complement factor B)
- RECQL5 (RecQ like helicase 5)
- ASIC2 (acid sensing ion channel subunit 2)
- ZNF804B (zinc finger protein 804B)
- CTLA4 (cytotoxic T-lymphocyte associated protein 4)
- MTF1 (metal regulatory transcription factor 1)
- HCG22 (HLA complex group 22)
- LOC100506999
- TSHZ2 (teashirt zinc finger homeobox 2)
- INPP5B (inositol polyphosphate-5-phosphatase B)
- HNRNPAB (heterogeneous nuclear ribonucleoprotein A/B)
- CALD1 (caldesmon 1)
- PFKP (phosphofructokinase, platelet)
- PPP2R2C (protein phosphatase 2 regulatory subunit Bgamma)
- RAB20 (RAB20, member RAS oncogene family)
- CLECL1 (C-type lectin like 1)
- CALN1 (calneuron 1)
- PRKCE (protein kinase C epsilon)
- GRIN3A (glutamate ionotropic receptor NMDA type subunit 3A)
- LACTB (lactamase beta)
- ZDHHC17 (zDHHC palmitoyltransferase 17)
- THSD4 (thrombospondin type 1 domain containing 4)
- PCDH15 (protocadherin related 15)
- GNG2 (G protein subunit gamma 2)
- SLC4A4 (solute carrier family 4 member 4)
- VAV1 (vav guanine nucleotide exchange factor 1)
- SNAP47 (synaptosome associated protein 47)
- AGER (advanced glycosylation end-product specific receptor)
- BTNL2 (butyrophilin like 2)
- FOXE1 (forkhead box E1)
- GTF2F1 (general transcription factor IIF subunit 1)
- FKTN (fukutin)
- TASP1 (taspase 1)
- VTI1A (vesicle transport through interaction with t-SNAREs 1A)
- IGF2BP3 (insulin like growth factor 2 mRNA binding protein 3)
- RBP4 (retinol binding protein 4)
- VMP1 (vacuole membrane protein 1)
- TTLL6 (tubulin tyrosine ligase like 6)
- CAPZB (capping actin protein of muscle Z-line subunit beta)
- TRIM15 (tripartite motif containing 15)
- CCN4 (cellular communication network factor 4)
- STAC (SH3 and cysteine rich domain)
- RTKN2 (rhotekin 2)
- ANKRD26 (ankyrin repeat domain 26)
- WHRN (whirlin)
- YRDC (yrdC N6-threonylcarbamoyltransferase domain containing)
- CASC15 (cancer susceptibility 15)
- CLDN2 (claudin 2)
- IL2RA (interleukin 2 receptor subunit alpha)
- KIRREL3 (kirre like nephrin family adhesion molecule 3)
- ARHGEF10 (Rho guanine nucleotide exchange factor 10)
- DCBLD1 (discoidin, CUB and LCCL domain containing 1)
- KLHL29 (kelch like family member 29)
- CHL1 (cell adhesion molecule L1 like)
- IGF2BP1 (insulin like growth factor 2 mRNA binding protein 1)
- URI1 (URI1 prefoldin like chaperone)
- CSMD3 (CUB and Sushi multiple domains 3)
- OPCML (opioid binding protein/cell adhesion molecule like)
- DAAM1 (dishevelled associated activator of morphogenesis 1)
- RIN2 (Ras and Rab interactor 2)
- DKK2 (dickkopf Wnt signaling pathway inhibitor 2)
- TNNT3 (troponin T3, fast skeletal type)
- CNTN4 (contactin 4)
- SORL1 (sortilin related receptor 1)
- GPC5 (glypican 5)
- ERICH1 (glutamate rich 1)
- PDE10A (phosphodiesterase 10A)
- ERCC5 (ERCC excision repair 5, endonuclease)
- MACROD2 (mono-ADP ribosylhydrolase 2)
- MAN1C1 (mannosidase alpha class 1C member 1)
- KALRN (kalirin RhoGEF kinase)
- RNF144A (ring finger protein 144A)
- HCG9 (HLA complex group 9)
- CIPC (CLOCK interacting pacemaker)
- ACSF3 (acyl-CoA synthetase family member 3)
- IRF2BPL (interferon regulatory factor 2 binding protein like)
- CLEC16A (C-type lectin domain containing 16A)
- LEMD2 (LEM domain nuclear envelope protein 2)
- GABBR1 (gamma-aminobutyric acid type B receptor subunit 1)

Link: http://jjwanglab.org/gwasdb/gwasdb2/gwasdb2/go_trait/HP:0002926
